HDAC1 (histone deacetylase 1) (part 6 of 8)
Homo sapiens, GTRD 20.06

Method: at least one ChIP-seq meta-cluster of the factor in the promoter, -1000 to +100 bp from the transcription start site

Bound genes, continued:
LRP2, LRP2BP, LRP3, LRP4-AS1, LRP5, LRP5L, LRP6, LRP8, LRPAP1, LRPPRC, LRR1, LRRC1, LRRC10B, LRRC14, LRRC14B, LRRC15, LRRC17, LRRC20, LRRC23, LRRC24, LRRC26, LRRC27, LRRC28, LRRC3-DT, LRRC30,
LRRC32, LRRC34, LRRC36, LRRC37A, LRRC37A11P, LRRC37A3, LRRC37A5P, LRRC37A6P, LRRC37B, LRRC3B, LRRC4, LRRC40, LRRC41, LRRC42, LRRC45, LRRC46, LRRC47, LRRC49, LRRC4B, LRRC4C, LRRC51, LRRC52, LRRC52-AS1, LRRC56, LRRC57,
LRRC58, LRRC59, LRRC61, LRRC63, LRRC7, LRRC71, LRRC72, LRRC73, LRRC74B, LRRC75A, LRRC75B, LRRC78P, LRRC8A, LRRC8B, LRRC8C, LRRC8C-DT, LRRC8D, LRRC8E, LRRC9, LRRCC1, LRRD1, LRRFIP1, LRRFIP2, LRRIQ1, LRRIQ3,
LRRK1, LRRK2, LRRN1, LRRN2, LRRN3, LRRN4, LRRTM2, LRSAM1, LRTM1, LRTM2, LRWD1, LSG1, LSM1, LSM10, LSM11, LSM12, LSM14A, LSM14B, LSM2, LSM3, LSM4, LSM5, LSM6, LSM7, LSM8,
LSMEM1, LSP1, LSP1P4, LSR, LSS, LST1, LTA, LTA4H, LTAP1, LTB4R, LTB4R2, LTBP1, LTBP2, LTBP3, LTBP4, LTBR, LTK, LTN1, LTO1, LTV1, LUC7L, LUC7L2, LUC7L3, LUCAT1, LURAP1,
LURAP1L, LUZP1, LUZP2, LXN, LY6E, LY6G5C, LY6K, LY6S-AS1, LY86, LY86-AS1, LY9, LYAR, LYLDT1, LYN, LYNX1, LYPD1, LYPD3, LYPD4, LYPD5, LYPD6, LYPD6B, LYPLA1, LYPLA2, LYPLAL1, LYPLAL1-DT,
LYRM1, LYRM2, LYRM4, LYRM7, LYRM9, LYSET, LYSMD1, LYSMD2, LYSMD3, LYSMD4, LYST, LYVE1, LYZ, LYZL6, LZIC, LZTFL1, LZTR1, LZTS1, LZTS2, LZTS3, M6PR, MAB21L3, MAB21L4, MACC1, MACF1,
MACIR, MACO1, MACROD1, MACROD2, MACROD2-IT1, MACROH2A1, MACROH2A2, MAD1L1, MAD2L1, MAD2L1BP, MAD2L2, MADCAM1, MADD, MADD-AS1, MAEA, MAEL, MAF, MAF1, MAFA, MAFB, MAFF, MAFG, MAFG-AS1, MAFK, MAFTRR,
MAG, MAGEA12, MAGEA8, MAGEB2, MAGEC1, MAGED1, MAGED2, MAGEE1, MAGEE2, MAGEF1, MAGEH1, MAGI1, MAGI2, MAGI2-AS3, MAGI3, MAGIX, MAGOH, MAGOH-DT, MAGOHB, MAGT1, MAHAC, MAIP1, MAK, MAK16, MAL,
MAL2, MALAT1, MALL, MALSU1, MALT1, MALT1-AS1, MAMDC2-AS1, MAML1, MAML2, MAML3, MAMLD1, MAMSTR, MAN1A1, MAN1A2, MAN1B1, MAN1B1-DT, MAN1C1, MAN2A1, MAN2A2, MAN2B1, MAN2B2, MAN2C1, MANBA, MANBAL, MANEA,
MANEA-DT, MANEAL, MANF, MANSC1, MAP1A, MAP1B, MAP1LC3A, MAP1LC3B, MAP1LC3B2, MAP1S, MAP2, MAP2K1, MAP2K2, MAP2K3, MAP2K4, MAP2K4P1, MAP2K5, MAP2K5-DT, MAP2K6, MAP2K7, MAP3K1, MAP3K10, MAP3K11, MAP3K12, MAP3K13,
MAP3K14, MAP3K15, MAP3K2, MAP3K2-DT, MAP3K20, MAP3K21, MAP3K3, MAP3K4, MAP3K4-AS1, MAP3K5, MAP3K6, MAP3K7, MAP3K7CL, MAP3K8, MAP3K9, MAP3K9-DT, MAP4, MAP4K1, MAP4K1-AS1, MAP4K2, MAP4K3, MAP4K3-DT, MAP4K4, MAP4K5, MAP6,
MAP6D1, MAP7, MAP7-AS1, MAP7D1, MAP7D3, MAP9, MAPDA, MAPK1, MAPK10, MAPK11, MAPK12, MAPK13, MAPK14, MAPK15, MAPK1IP1L, MAPK3, MAPK4, MAPK6, MAPK6-DT, MAPK7, MAPK8, MAPK8IP1, MAPK8IP2, MAPK8IP3, MAPK9,
MAPK9-DT, MAPKAP1, MAPKAPK2, MAPKAPK3, MAPKAPK5, MAPKAPK5-AS1, MAPKBP1, MAPRE1, MAPRE2, MAPRE3, MAPT, MAPT-IT1, MARCHF1, MARCHF10, MARCHF10-DT, MARCHF2, MARCHF3, MARCHF4, MARCHF5, MARCHF6, MARCHF6-DT, MARCHF7, MARCHF8, MARCHF9, MARCKS,
MARCKSL1, MARF1, MARK1, MARK2, MARK3, MARK4, MARS1, MARS2, MARVELD1, MARVELD2, MARVELD3, MASCRNA, MASP1, MAST1, MAST2, MAST3, MAST4, MASTL, MAT1A, MAT2A, MAT2B, MATCAP1, MATCAP2, MATK, MATN1,
MATN1-AS1, MATN2, MATN3, MATN4, MATR3, MAU2, MAVS, MAX, MAZ, MB, MB21D2, MBD1, MBD2, MBD3, MBD3L1, MBD4, MBD5, MBD6, MBIP, MBL1P, MBLAC1, MBLAC2, MBNL1, MBNL1-AS1, MBNL2,
MBNL3, MBOAT1, MBOAT2, MBOAT4, MBOAT7, MBP, MBTD1, MBTPS1, MBTPS2, MC1R, MC2R, MC3R, MC4R, MC5R, MCAM, MCAT, MCC, MCCC1, MCCC2, MCEE, MCEMP1, MCF2L, MCF2L2, MCFD2, MCHR1,
MCIDAS, MCL1, MCM10, MCM2, MCM3, MCM3AP, MCM3AP-AS1, MCM4, MCM5, MCM6, MCM7, MCM8, MCM8-AS1, MCM9, MCMBP, MCMDC2, MCOLN1, MCOLN2, MCOLN3, MCPH1, MCPH1-DT, MCRIP1, MCRIP2, MCRS1, MCTP1,
MCTP2, MCTS1, MCTS2, MCU, MCUB, MCUR1, MDC1, MDFI, MDFIC, MDGA1, MDGA2, MDH1, MDH1B, MDH2, MDK, MDM2, MDM4, MDN1, MDP1, MDS2, ME1, ME2, ME3, MEA1, MEAF6,
MEAK7, MECOM, MECP2, MECR, MED1, MED10, MED11, MED12, MED12L, MED13, MED13L, MED14, MED15, MED15P9, MED16, MED17, MED18, MED19, MED20, MED21, MED22, MED23, MED24, MED25, MED26,
MED27, MED28, MED28-DT, MED29, MED30, MED31, MED4, MED6, MED7, MED8, MED9, MEF2A, MEF2C, MEF2C-AS1, MEF2C-AS2, MEF2D, MEFV, MEG3, MEGF10, MEGF11, MEGF6, MEGF8, MEGF9, MEIG1, MEIOB,
MEIOC, MEIS1, MEIS1-AS2, MEIS2, MEIS3, MELK, MELTF, MELTF-AS1, MEMO1, MEN1, MEOX1, MEPCE, MERTK, MESD, MESP1, MESP2, MEST, MESTIT1, MET, METAP1, METAP1D, METAP2, Metazoa_SRP, METRN, METRNL,
METTL1, METTL13, METTL14, METTL14-DT, METTL15, METTL16, METTL17, METTL18, METTL21A, METTL22, METTL23, METTL25, METTL25B, METTL26, METTL27, METTL2A, METTL2B, METTL3, METTL4, METTL5, METTL6, METTL8, METTL9, MEX3A, MEX3B,
MEX3C, MEX3D, MFAP1, MFAP2, MFAP3, MFAP4, MFF, MFF-DT, MFGE8, MFHAS1, MFN1, MFN2, MFNG, MFSD1, MFSD11, MFSD12, MFSD2A, MFSD6, MFSD8, MGA, MGAT1, MGAT2, MGAT3, MGAT4A, MGAT4B,
MGAT4EP, MGAT5, MGAT5B, MGC12916, MGC16275, MGLL, MGME1, MGMT, MGP, MGRN1, MGST1, MGST2, MGST3, MHENCR, MIA2, MIA2-AS1, MIA3, MIAT, MIATNB, MIB1, MIB2, MICA, MICA-AS1, MICAL1, MICAL2,
MICAL3, MICALL1, MICALL2, MICB, MICOS10, MICOS10-DT, MICOS13, MICU1, MICU2, MID1, MID1IP1, MID2, MIDEAS, MIDEAS-AS1, MIDN, MIEF1, MIEF2, MIEN1, MIER1, MIER2, MIER3, MIF, MIF4GD, MIF4GD-DT, MIGA1,
MIGA2, MIIP, MILIP, MILR1, MIMS1, MIMS2, MIMT1, MINAR1, MINCR, MINDY1, MINDY2, MINDY2-DT, MINDY3, MINDY4, MINK1, MINPP1, MIOS, MIP, MIPEP, MIPEPP3, MIPOL1, MIR100HG, MIR103A2, MIR103B2, MIR1205,
MIR1207, MIR1208, MIR1224, MIR1227, MIR1228, MIR124-3, MIR1249, MIR1258, MIR1265, MIR1269A, MIR1273C, MIR1284, MIR1285-1, MIR1286, MIR1289-1, MIR129-1, MIR129-2, MIR1290, MIR1299, MIR1302-3, MIR130A, MIR130AHG, MIR132, MIR141, MIR142HG,
MIR145, MIR148A, MIR149, MIR152, MIR153-1, MIR1538, MIR155HG, MIR1587, MIR17HG, MIR181A2HG, MIR181B2, MIR181C, MIR181D, MIR187, MIR190B, MIR191, MIR1915, MIR1915HG, MIR193A, MIR193B, MIR193BHG, MIR194-2HG, MIR196A1, MIR199A2, MIR199B,
MIR200C, MIR200CHG, MIR203A, MIR203B, MIR2052HG, MIR205HG, MIR206, MIR210, MIR210HG, MIR2113HG, MIR2114, MIR2117HG, MIR212, MIR223HG, MIR2276, MIR22HG, MIR23A, MIR23B, MIR26A2, MIR27A, MIR27B, MIR301B, MIR3065, MIR3120, MIR3124,
MIR3128, MIR3142HG, MIR3143, MIR3147HG, MIR3151, MIR3153, MIR3154, MIR3155A, MIR3163, MIR3165, MIR3167, MIR3178, MIR3180-4, MIR3180-5, MIR3181, MIR3188, MIR3189, MIR3190, MIR3193, MIR3195, MIR3196, MIR3199-2, MIR31HG, MIR32, MIR320A,
MIR320B1, MIR325HG, MIR338, MIR33B, MIR345, MIR34AHG, MIR361, MIR3613, MIR3617, MIR3619, MIR3621, MIR3646, MIR3651, MIR3659HG, MIR365A, MIR3661, MIR3663, MIR3665, MIR3667, MIR3675, MIR3678, MIR3680-2, MIR3681HG, MIR3684, MIR372,
MIR373, MIR375, MIR376A1, MIR376B, MIR378A, MIR378D2HG, MIR378H, MIR3910-1, MIR3912, MIR3913-1, MIR3913-2, MIR3914-1, MIR3928, MIR3929, MIR3934, MIR3936HG, MIR3939, MIR3943, MIR3944, MIR3945HG, MIR425, MIR4251, MIR4252, MIR4256, MIR4258,
MIR4259, MIR4267, MIR4268, MIR4270, MIR4276, MIR4278, MIR4285, MIR4289, MIR429, MIR4293, MIR4309, MIR4310, MIR4314, MIR4322, MIR4325, MIR4327, MIR4328, MIR4421, MIR4422HG, MIR4425, MIR4432HG, MIR4434, MIR4435-1, MIR4435-2HG, MIR4436A,
MIR4441, MIR4448, MIR4449, MIR4450, MIR4453HG, MIR4458HG, MIR4466, MIR4470, MIR4476, MIR4479, MIR4482, MIR4487, MIR4488, MIR4492, MIR4493, MIR4495, MIR4497, MIR449C, MIR4500HG, MIR4503, MIR4505, MIR4512, MIR4513, MIR4515, MIR4519,
MIR451B, MIR4521, MIR4522, MIR4525, MIR4526, MIR4530, MIR4531, MIR4536-1, MIR455, MIR4633, MIR4634, MIR4638, MIR4639, MIR4642, MIR4644, MIR4646, MIR4656, MIR4659A, MIR4659B, MIR4664, MIR4665, MIR4668, MIR4669, MIR4672, MIR4674,
MIR4676, MIR4681, MIR4690, MIR4696, MIR4706, MIR4710, MIR4711, MIR4716, MIR4726, MIR4727, MIR4729, MIR4733, MIR4733HG, MIR4734, MIR4736, MIR4740, MIR4754, MIR4756, MIR4757, MIR4766, MIR4767, MIR4780, MIR4783, MIR4795, MIR4999,
MIR5008, MIR5087, MIR5091, MIR5093, MIR5188, MIR5189, MIR518C, MIR5192, MIR548AG2, MIR548AK, MIR548AL, MIR548AQ, MIR548AU, MIR548AW, MIR548H2, MIR548H3, MIR548Z, MIR550A3, MIR550B1, MIR5587, MIR5588, MIR5589, MIR563, MIR5681A, MIR5684,
MIR5688, MIR5689HG, MIR5694, MIR5695, MIR5696, MIR5698, MIR5700, MIR5707, MIR571, MIR573, MIR5739, MIR574, MIR575, MIR5787, MIR583HG, MIR584, MIR590, MIR600HG, MIR604, MIR6068, MIR607, MIR6076, MIR6077, MIR6089, MIR609,
MIR6090, MIR6124, MIR6131, MIR615, MIR616, MIR618, MIR629, MIR634, MIR635, MIR638, MIR647, MIR6500, MIR6507, MIR6508, MIR6515, MIR654, MIR657, MIR6715A, MIR6715B, MIR6720, MIR6737, MIR6738, MIR6745, MIR6753, MIR6757,
MIR6767, MIR6775, MIR6780A, MIR6781, MIR6782, MIR6788, MIR6790, MIR6798, MIR6799, MIR6811, MIR6821, MIR6833, MIR6853, MIR6859-4, MIR6860, MIR6871, MIR6877, MIR6892, MIR7-3, MIR7-3HG, MIR7111, MIR7153, MIR7155, MIR759, MIR760,
MIR762, MIR762HG, MIR766, MIR7845, MIR7848, MIR7849, MIR7974, MIR7975, MIR7976, MIR8059, MIR9-1, MIR9-1HG, MIR9-3HG, MIR924HG, MIR933, MIR942, MIR9500, MIR99AHG, MIR99B, MIRLET7I, MIRLET7IHG, MIS12, MIS18A, MIS18BP1, MISFA,
MISO1, MISP3, MITD1, MITF, MIX23, MIXL1, MKI67, MKKS, MKLN1, MKLN1-AS, MKNK1, MKNK2, MKRN1, MKRN2, MKRN2OS, MKRN3, MKRN7P, MKS1, MKX, MLANA, MLEC, MLF1, MLF1-DT, MLF2, MLH1,
MLH3, MLKL, MLLT1, MLLT10, MLLT11, MLLT3, MLLT6, MLNR, MLPH, MLST8, MLX, MLXIP, MLXIPL, MLYCD, MMAB, MMACHC, MMADHC, MMADHC-DT, MMD, MME, MMEL1, MMP11, MMP14, MMP15, MMP16,
MMP17, MMP2, MMP23B, MMP24, MMP24OS, MMP25, MMP26, MMP28, MMP3, MMRN2, MMS19, MMS22L, MMUT, MN1, MNAT1, MND1, MNDA, MNMIP1, MNS1, MNT, MNX1, MOAP1, MOB1A, MOB1B, MOB3A,
MOB3C, MOB4, MOCOS, MOCS1, MOCS2, MOCS2-DT, MOCS3, MOGAT1, MOGAT3, MOGS, MOK, MON1A, MON1B, MON2, MON2-AS1, MORC1, MORC2, MORC3, MORC4, MORF4L1, MORF4L2, MORN1, MORN2, MORN3, MORN4,
MORN5, MOSMO, MOSPD1, MOSPD2, MOSPD3, MOV10, MOV10L1, MPC1, MPC2, MPDU1, MPDU1-AS1, MPDZ, MPG, MPHOSPH10, MPHOSPH10P1, MPHOSPH6, MPHOSPH8, MPHOSPH9, MPI, MPIG6B, MPLKIP, MPND, MPP1, MPP2, MPP3,
MPP7, MPPE1, MPPED2, MPRIP, MPST, MPV17, MPV17L2, MPZ, MPZL1, MPZL2, MPZL3, MR1, MRAP, MRAP2, MRAS, MRC2, MRE11, MREG, MRFAP1, MRFAP1L1, MRGBP, MRGPRG-AS1, MRI1, MRM1, MRM2,
MRM3, MRNIP, MRNIP-DT, MRO, MROH1, MROH3P, MROH5, MROH6, MROH7, MROH7-TTC4, MROH8, MRPL1, MRPL10, MRPL11, MRPL12, MRPL13, MRPL14, MRPL15, MRPL16, MRPL17, MRPL18, MRPL19, MRPL2, MRPL20, MRPL20-AS1,
MRPL21, MRPL22, MRPL24, MRPL27, MRPL28, MRPL2P1, MRPL3, MRPL30, MRPL32, MRPL33, MRPL34, MRPL35, MRPL36, MRPL37, MRPL38, MRPL39, MRPL4, MRPL40, MRPL41, MRPL42, MRPL43, MRPL44, MRPL45, MRPL46, MRPL47,
MRPL48, MRPL49, MRPL50, MRPL51, MRPL52, MRPL53, MRPL54, MRPL55, MRPL57, MRPL58, MRPL9, MRPS10, MRPS11, MRPS12, MRPS14, MRPS15, MRPS16, MRPS17, MRPS18A, MRPS18B, MRPS18C, MRPS2, MRPS21, MRPS22, MRPS23,
MRPS24, MRPS25, MRPS26, MRPS27, MRPS28, MRPS30, MRPS30-DT, MRPS31, MRPS31P5, MRPS33, MRPS34, MRPS35, MRPS5, MRPS6, MRPS7, MRPS9, MRPS9-AS1, MRPS9-AS2, MRRF, MRS2, MRTFA, MRTFB, MRTO4, MS4A3, MS4A4E,
MS4A6A, MSANTD2, MSANTD2-AS1, MSANTD3, MSANTD4, MSC, MSC-AS1, MSH2, MSH3, MSH4, MSH5, MSH5-SAPCD1, MSH6, MSI1, MSI2, MSL1, MSL2, MSL3, MSL3P1, MSLN, MSLNL, MSMO1, MSMP, MSN, MSR1,
MSRA, MSRB1, MSRB2, MSRB3, MSS51, MST1, MST1R, MSTO1, MSX1, MT-ATP6, MT-ATP8, MT-CO1, MT-CO2, MT-CO3, MT-CYB, MT-ND1, MT-ND2, MT-ND3, MT-ND4, MT-ND4L, MT-ND5, MT-ND6, MT-RNR1, MT-RNR2, MT-TA,
MT-TC, MT-TD, MT-TE, MT-TF, MT-TG, MT-TH, MT-TI, MT-TK, MT-TL1, MT-TL2, MT-TM, MT-TN, MT-TP, MT-TQ, MT-TR, MT-TS1, MT-TS2, MT-TT, MT-TV, MT-TW, MT-TY, MT1F, MT1X, MT2A, MTA1,
MTA1-DT, MTA2, MTA3, MTAP, MTARC1, MTARC2, MTATP6P13, MTATP6P26, MTBP, MTCH1, MTCH2, MTCH2P2, MTCH2P3, MTCL1, MTCL2, MTCO1P39, MTCO1P58, MTCO2P4, MTCO3P12, MTCO3P21, MTCP1, MTDH, MTERF1, MTERF2, MTERF3,
MTERF4, MTF1, MTF2, MTFMT, MTFP1, MTFR1, MTFR1L, MTFR2, MTG1, MTG2, MTHFD1, MTHFD1L, MTHFD2, MTHFD2L, MTHFR, MTHFS, MTHFSD, MTIF2, MTIF3, MTLN, MTM1, MTMR1, MTMR10, MTMR11, MTMR12,
MTMR14, MTMR2, MTMR3, MTMR4, MTMR7, MTMR9, MTMR9LP, MTNAP1, MTND1P15, MTND5P11, MTND6P4, MTO1, MTOR, MTPAP, MTPN, MTR, MTRES1, MTREX, MTRF1, MTRF1L, MTRFR, MTRR, MTSS1, MTSS2, MTTP,
MTURN, MTUS1, MTUS1-DT, MTUS2, MTX1, MTX2, MUC1, MUC12, MUC12-AS1, MUC15, MUC20, MUC3A, MUC4, MUC5B, MUL1, MUS81, MUSK, MUSTN1, MUTYH, MVB12A, MVB12B, MVD, MVK, MVP, MX1,
MX2, MXD1, MXD3, MXD4, MXI1, MXRA7, MXRA8, MYADM, MYB, MYBBP1A, MYBL1, MYBL2, MYBPC1, MYBPC2, MYBPHL, MYC, MYCBP, MYCBP2, MYCBP2-AS1, MYCBPAP, MYCL, MYCL-AS1, MYCN, MYCNOS, MYCNUT,
MYD88, MYDGF, MYEF2, MYEOV, MYG1, MYH10, MYH11, MYH14, MYH9, MYH9-DT, MYHAS, MYL1, MYL11, MYL12-AS1, MYL12A, MYL12B, MYL3, MYL4, MYL5, MYL6, MYL6B, MYL6B-AS1, MYLIP, MYLK, MYLK2,
MYLK3, MYMK, MYMX, MYNN, MYO10, MYO15A, MYO15B, MYO18A, MYO18B, MYO19, MYO1A, MYO1B, MYO1B-AS1, MYO1C, MYO1D, MYO1E, MYO1F, MYO1H, MYO3A, MYO3B-AS1, MYO5A, MYO5B, MYO5C, MYO6, MYO7A,
MYO7B, MYO9A, MYO9B, MYOCD, MYOD1, MYOF, MYOG, MYOM1, MYOM2, MYOM3, MYORG, MYOZ3, MYPOP, MYRF, MYRFL, MYSM1, MYT1L, MYZAP, MZB1, MZF1, MZT1, MZT2A, MZT2B, N4BP1, N4BP2,
N4BP2L1, N4BP2L2, N4BP3, NAA10, NAA11, NAA15, NAA16, NAA20, NAA25, NAA30, NAA35, NAA38, NAA40, NAA50, NAA50P2, NAA60, NAA80, NAAA, NAALADL2, NAB1, NAB2, NABP1, NABP2, NACA, NACA4P,
NACAD, NACAP5, NACAP8, NACC1, NACC2, NADK, NADK2, NADSYN1, NAE1, NAF1, NAGA, NAGK, NAGLU, NAGPA, NAGPA-AS1, NAIF1, NALCN, NALF1, NALF2, NALT1, NAMPT, NAMPT-AS1, NANOS1, NANOS3, NANP,
NANS, NAP1L1, NAP1L4, NAP1L5P1, NAPA, NAPB, NAPEPLD, NAPG, NAPRT, NAPSA, NARF, NARF-AS2, NARS1, NARS2, NASP, NAT1, NAT10, NAT14, NAT16, NAT8, NAT9, NATD1, NAV1, NAV2, NAV2-AS4,
NAV2-AS5, NAV3, NAXD, NAXD-AS1, NAXE, NBAS, NBDY, NBEA, NBEAL1, NBEAL2, NBEAP2, NBN, NBPF1, NBPF11, NBPF12, NBPF14, NBPF15, NBPF19, NBPF21P, NBPF25P, NBPF26, NBPF3, NBPF9, NBR1, NBR2,
NCALD, NCAM1, NCAM1-AS2, NCAM2, NCAPD2, NCAPD3, NCAPG, NCAPG2, NCAPH, NCAPH2, NCBP1, NCBP2, NCBP2AS2, NCBP2L, NCBP3, NCCRP1, NCDN, NCEH1, NCF2, NCF4, NCF4-AS1, NCK1, NCK1-DT, NCK2, NCKAP1,
NCKAP1L, NCKAP5, NCKAP5-AS2, NCKAP5L, NCKIPSD, NCLN, NCOA1, NCOA2, NCOA3, NCOA4, NCOA5, NCOA6, NCOA7, NCOA7-AS1, NCOR1, NCOR2, NCR1, NCR2, NCR3, NCR3LG1, NCS1, NCSTN, NDC1, NDC80, NDE1,
NDEL1, NDFIP1, NDFIP2, NDFIP2-AS1, NDNF, NDOR1, NDRG1, NDRG2, NDRG3, NDRG4, NDST1, NDST2, NDST3, NDST4, NDUFA1, NDUFA10, NDUFA11, NDUFA12, NDUFA13, NDUFA2, NDUFA3, NDUFA5, NDUFA6, NDUFA6-DT, NDUFA7,
NDUFA8, NDUFA8P1, NDUFA9, NDUFAB1, NDUFAF1, NDUFAF2, NDUFAF3, NDUFAF4, NDUFAF5, NDUFAF6, NDUFAF7, NDUFAF8, NDUFB1, NDUFB10, NDUFB11, NDUFB2, NDUFB2-AS1, NDUFB3, NDUFB4, NDUFB5, NDUFB6, NDUFB7, NDUFB8, NDUFB9, NDUFC1,
NDUFC2, NDUFC2-KCTD14, NDUFS1, NDUFS2, NDUFS3, NDUFS4, NDUFS5, NDUFS6, NDUFS7, NDUFS8, NDUFV1, NDUFV1-DT, NDUFV2, NDUFV2-AS1, NDUFV3, NEAT1, NEB, NEBL, NECAB2, NECAB3, NECAP1, NECAP2, NECTIN1, NECTIN1-AS1, NECTIN2,
NECTIN3, NECTIN4, NEDD1, NEDD4, NEDD4L, NEDD8, NEDD8-MDP1, NEDD9, NEFH, NEFM, NEGR1, NEIL1, NEIL2, NEIL3, NEK1, NEK10, NEK11, NEK2, NEK2-DT, NEK3, NEK4, NEK5, NEK6, NEK7, NEK8,
NEK9, NELFA, NELFB, NELFCD, NELFE, NELL1, NELL2, NEMF, NEMP1, NEMP2, NEMP2-DT, NENF, NENFP3, NEO1, NEPRO-AS1, NES, NET1, NETO1, NETO2, NEU1, NEU3, NEU4, NEURL1, NEURL1-AS1, NEURL1B,
NEURL2, NEURL3, NEURL4, NEUROD4, NEUROG2, NEUROG2-AS1, NEXN, NF1, NF2, NFAM1, NFASC, NFAT5, NFATC1, NFATC2, NFATC3, NFATC4, NFE2, NFE2L1, NFE2L1-DT, NFE2L2, NFE2L3, NFE4, NFIA, NFIA-AS1, NFIB,
NFIB-AS1, NFIC, NFIL3, NFIX, NFKB1, NFKB2, NFKBIA, NFKBIB, NFKBID, NFKBIE, NFKBIL1, NFKBIZ, NFRKB, NFS1, NFU1, NFX1, NFXL1, NFYA, NFYB, NFYC, NGDN, NGEF, NGF-AS1, NGFR, NGLY1,
NGRN, NHEJ1, NHERF1, NHERF2, NHLH2, NHLRC1, NHLRC2, NHLRC3, NHLRC4, NHP2, NHSL1, NHSL2, NHSL3, NIBAN1, NIBAN2, NIBAN3, NICN1, NICOL1, NID1, NID2, NIF3L1, NIFK, NIFK-AS1, NIFKP2, NIFKP9,
NIM1K, NIN, NINJ1, NINJ2, NINJ2-AS1, NINL, NIP7, NIPA1, NIPA2, NIPAL1, NIPAL3, NIPBL, NIPSNAP1, NIPSNAP2, NIPSNAP3A, NIPSNAP3B, NISCH, NIT1, NIT2, NKAIN1, NKAIN2, NKAIN3, NKAIN4, NKAP, NKAPD1,
NKAPP1, NKD1, NKD2, NKILA, NKIRAS1, NKIRAS2, NKPD1, NKRF, NKTR, NKX1-2, NKX2-1, NKX2-3, NKX2-6, NKX3-1, NKX3-2, NKX6-1, NLE1, NLGN1, NLGN1-AS1, NLGN2, NLK, NLN, NLRC5, NLRP1, NLRP11,
NLRP12, NLRP14, NLRP2, NLRP3, NLRP4, NLRP5, NLRP7, NLRX1, NMB, NMBR, NMD3, NME1, NME1-NME2, NME1P1, NME2, NME3, NME4, NME5, NME6, NME7, NME9, NMI, NMNAT1, NMNAT3, NMRAL1,
NMRAL2P, NMRK1, NMT1, NMT2, NMU, NMUR1, NMUR2, NNMT, NNT, NOA1, NOAZFP, NOB1, NOC2L, NOC2LP1, NOC3L, NOC4L, NOCT, NOD1, NOD2, NOG, NOL10, NOL11, NOL12, NOL3, NOL4,
NOL4L, NOL6, NOL7, NOL8, NOL9, NOLC1, NOM1, NOMO1, NOMO2, NONO, NOP10, NOP14, NOP16, NOP2, NOP35P1, NOP53, NOP53-AS1, NOP56, NOP58, NOP9, NOPCHAP1, NORAD, NOS1AP, NOS2, NOS2P4,
NOS3, NOSIP, NOSTRIN, NOTCH1, NOTCH2, NOTCH2NLA, NOTCH2P1, NOTCH3, NOTUM, NOVA1, NOVA1-DT, NOVA2, NOX1, NOX5, NOXA1, NOXO1, NOXRED1, NPAS1, NPAS3, NPAT, NPB, NPC1, NPC2, NPDC1, NPEPPS,
NPEPPSP1, NPHP1, NPHP3, NPHP3-ACAD11, NPHP3-AS1, NPHP4, NPHS1, NPIPB2, NPL, NPLOC4, NPM1, NPM2, NPM3, NPNT, NPPA, NPPB, NPPC, NPR1, NPR3, NPRL2, NPRL3, NPTN, NPTN-IT1, NPTXR, NPW,
NPY, NPY1R, NQO1, NQO1-DT, NQO2, NQO2-AS1, NR0B2, NR1D1, NR1D2, NR1H2, NR1H3, NR1I2, NR1I3, NR2C1, NR2C2, NR2C2AP, NR2E1, NR2E3, NR2F1, NR2F1-AS1, NR2F2, NR2F2-AS1, NR2F6, NR3C1, NR3C1P1,
NR3C2, NR4A1, NR4A2, NR4A3, NR5A1, NR6A1, NRARP, NRAS, NRAV, NRBF2, NRBP1, NRBP2, NRCAM, NRDC, NRDE2, NREP, NREPP1, NREPP2, NRF1, NRG1, NRG2, NRG3, NRGN, NRIP1, NRIP3,
NRIP3-DT, NRL, NRM, NRN1, NRN1L, NRP1, NRP2, NRSN2, NRSN2-AS1, NRXN2, NRXN3, NSA2, NSD1, NSD2, NSD3, NSDHL, NSF, NSFL1C, NSG1, NSG2, NSL1, NSMAF, NSMCE1, NSMCE1-DT, NSMCE2,
NSMCE3, NSMCE4A, NSMF, NSRP1, NSUN2, NSUN3, NSUN4, NSUN5, NSUN5P1, NSUN5P2, NSUN6, NSUN7, NT5C, NT5C1A, NT5C2, NT5C3A, NT5C3B, NT5DC1, NT5DC1P2, NT5DC2, NT5DC3, NT5DC4, NT5E, NT5M, NTAN1,
NTAN1P3, NTAQ1, NTF3, NTF4, NTHL1, NTM, NTMT1, NTN1, NTN4, NTNG2, NTPCR, NTRAS, NTRK1, NTRK2, NTRK3, NTS, NUAK1, NUAK2, NUB1, NUBP1, NUBP2, NUBPL, NUCB1, NUCB1-AS1, NUCB2,
NUCKS1, NUCKS1P1, NUCLEOLIN, NUDC, NUDCD1, NUDCD2, NUDCD3, NUDT1, NUDT13, NUDT14, NUDT15, NUDT16, NUDT16-DT, NUDT16L1, NUDT16L2P, NUDT17, NUDT18, NUDT19, NUDT19P4, NUDT19P5, NUDT2, NUDT21, NUDT22, NUDT3, NUDT4,
NUDT5, NUDT6, NUDT7, NUDT8, NUDT9, NUF2, NUFIP1, NUFIP2, NUMA1, NUMBL, NUP107, NUP133, NUP153, NUP155, NUP160, NUP188, NUP205, NUP210, NUP214, NUP35, NUP37, NUP42, NUP43, NUP50, NUP50-DT,
NUP54, NUP58, NUP62, NUP62CL, NUP85, NUP88, NUP93, NUP93-DT, NUP98, NUPR1, NUS1, NUSAP1, NUTF2, NUTF2P5, NUTM1, NUTM2A-AS1, NUTM2B-AS1, NVL, NWD1, NXF1, NXN, NXNL1, NXNL2, NXPE3, NXPH1,
NXPH3, NXPH4, NXT1, NXT2, NYAP1, NYAP2, NYNRIN, OAF, OARD1, OAS3, OAT, OAZ1, OAZ2, OAZ3, OBI1, OBSCN, OBSCN-AS1, OBSL1, OCA2, OCEL1, OCIAD1, OCIAD2, OCLN, OCRL, OCSTAMP,
ODAD1, ODAD2, ODAD3, ODAD4, ODC1, ODF1, ODF2, ODF2L, ODR4, OFD1, OGA, OGDH, OGDHL, OGFOD1, OGFOD2, OGFOD3, OGFR, OGFR-AS1, OGFRL1, OGG1, OGT, OIP5, OIP5-AS1, OLA1, OLFM1,
OLFM2, OLFM3, OLFML2A, OLFML2B, OLFML3, OLMALINC, OMA1, ONECUT1, ONECUT2, ONECUT3, OOEP, OPA1, OPA3, OPALIN, OPCML, OPHN1, OPLAH, OPN3, OPRD1, OPRL1, OPRM1, OPTN, OR10AE3P, OR2G1P, OR2S1P,
OR2W4P, OR4F13P, OR4K3, OR4N2, OR51B5, OR51F1, OR52A1, OR52A4P, OR56A5, OR5BA1P, OR7E14P, OR8G2P, ORAI1, ORAI2, ORAI3, ORC1, ORC2, ORC3, ORC4, ORC5, ORC6, ORM2, ORMDL1, ORMDL2, ORMDL3,
OS9, OSBP, OSBP2, OSBPL10, OSBPL10-AS1, OSBPL11, OSBPL1A, OSBPL3, OSBPL5, OSBPL6, OSBPL7, OSBPL8, OSBPL9, OSCAR, OSCP1, OSER1, OSER1-DT, OSGEP, OSGEPL1, OSGEPL1-AS1, OSGIN1, OSGIN2, OSMR, OSR2, OST4,
OSTC, OSTCP1, OSTF1, OSTM1, OTOA, OTOF, OTOP2, OTUB1, OTUB2, OTUD1, OTUD3, OTUD4, OTUD5, OTUD6B, OTUD6B-AS1, OTUD7A, OTUD7B, OTULIN, OTULIN-DT, OTULINL, OTX1, OVCA2, OVOL1, OVOL1-AS1, OVOL2,
OVOL3, OVOS2P, OXA1L, OXA1L-DT, OXCT1, OXER1, OXLD1, OXNAD1, OXR1, OXSM, OXSR1, OXTR, P2RX1, P2RX4, P2RX5, P2RX5-TAX1BP3, P2RX6, P2RX7, P2RY1, P2RY10, P2RY2, P2RY6, P2RY8, P3H1, P3H2,
P3H2-AS1, P3H3, P3H4, P4HA1, P4HA2, P4HA3, P4HA3-AS1, P4HB, P4HTM, PA2G4, PAAF1, PABIR1, PABIR2, PABIR3, PABPC1, PABPC1L, PABPC4, PABPC4L, PABPC5, PABPC5-AS1, PABPN1, PACC1, PACRG, PACRG-AS1, PACRG-AS3,
PACRGL, PACS1, PACS2, PACSIN1, PACSIN2, PACSIN3, PADI2, PAF1, PAFAH1B1, PAFAH1B2, PAFAH1B2P2, PAFAH1B3, PAFAH2, PAG1, PAGE5, PAGR1, PAICS, PAIP1, PAIP2, PAIP2B, PAK1, PAK1IP1, PAK2, PAK4, PAK5,
PALB2, PALD1, PALLD, PALM, PALM2, PALM2AKAP2, PALM2AKAP2-AS1, PALM3, PALMD, PALS1, PALS2, PAM, PAM16, PAMR1, PAN2, PAN3, PANK1, PANK1-AS1, PANK2, PANK3, PANK4, PANO1, PANX1, PANX2, PAOX,
PAPLN, PAPOLA, PAPOLG, PAPPA, PAPSS1, PAPSS2, PAQR3, PAQR4, PAQR5, PAQR5-DT, PAQR7, PAQR8, PAQR9, PAQR9-AS1, PARAIL, PARD3, PARD3B, PARD6A, PARD6B, PARD6G, PARG, PARGP1, PARK7, PARL, PARM1,
PARM1-AS1, PARN, PARP1, PARP10, PARP11, PARP12, PARP14, PARP16, PARP2, PARP3, PARP4, PARP6, PARP8, PARP9, PARPBP, PARS2, PARVA, PARVB, PASD1, PASK, PATJ, PATL1, PATL1-DT, PATL2, PATZ1,
PAWR, PAWRP1, PAX2, PAX3, PAX6, PAX7, PAX8, PAX8-AS1, PAX9, PAXBP1, PAXBP1-AS1, PAXIP1, PAXIP1-DT, PBDC1, PBK, PBLD, PBRM1, PBX1, PBX1-AS1, PBX2, PBX3, PBX4, PBXIP1, PC, PCAT19,
PCAT7, PCBD1, PCBD2, PCBP1, PCBP1-AS1, PCBP2, PCBP3, PCBP4, PCCA, PCCB, PCDH1, PCDH10, PCDH10-DT, PCDH11X, PCDH12, PCDH15, PCDH18, PCDH7, PCDH8, PCDH9, PCDHA3, PCDHAC1, PCDHB1-AS1, PCDHB10, PCDHB16,
PCDHB2, PCDHB3, PCDHB8, PCDHB9, PCDHGA10, PCDHGA11, PCDHGA12, PCDHGA2, PCDHGA7, PCDHGB1, PCDHGB2, PCDHGB7, PCDHGC3, PCED1A, PCED1B, PCED1B-AS1, PCF11, PCGF1, PCGF2, PCGF3, PCGF3-AS1, PCGF3-AS2, PCGF5, PCGF6, PCID2,
PCIF1, PCK1, PCK2, PCLAF, PCLO, PCM1, PCMT1, PCMTD1, PCMTD2, PCNA, PCNAP4, PCNP, PCNT, PCNX1, PCNX2, PCNX3, PCNX4, PCNX4-DT, PCOLCE, PCOLCE-AS1, PCOLCE2, PCOTH, PCP4, PCP4L1, PCSK1,
PCSK1N, PCSK2, PCSK4, PCSK5, PCSK6, PCSK6-AS1, PCSK7, PCSK9, PCTP, PCYOX1, PCYOX1L, PCYT1A, PCYT2, PDAP1, PDCD1, PDCD10, PDCD11, PDCD2, PDCD2L, PDCD4, PDCD5, PDCD6, PDCD6IP, PDCD6IP-DT, PDCD6IPP2,
PDCD7, PDCL, PDCL3, PDE11A, PDE1B, PDE2A, PDE2A-AS1, PDE3A, PDE3B, PDE4A, PDE4C, PDE4D, PDE4D-AS1, PDE4DIP, PDE4DIPP6, PDE5A, PDE6B, PDE6D, PDE6G, PDE7A, PDE7B, PDE7B-AS1, PDE8A, PDE9A, PDF,
PDGFA, PDGFA-DT, PDGFB, PDGFC, PDGFD, PDGFRB, PDGFRL, PDHA1, PDHB, PDHX, PDIA2, PDIA3, PDIA4, PDIA5, PDIA6, PDIK1L, PDK1, PDK1P2, PDK2, PDK3, PDK4, PDLIM1, PDLIM2, PDLIM3, PDLIM4,
PDLIM5, PDLIM7, PDP1, PDP2, PDPK1, PDPR, PDPR2P, PDRG1, PDS5A, PDS5B, PDSS1, PDSS2, PDX1, PDXDC1, PDXDC2P, PDXDC2P-NPIPB14P, PDXK, PDXP, PDXP-DT, PDYN-AS1, PDZD11, PDZD2, PDZD7, PDZD8, PDZD9,
PDZK1, PDZK1IP1, PDZRN3, PDZRN3-AS1, PDZRN4, PEAK1, PEAK3, PEAR1, PEBP1, PEBP4, PECAM1, PECR, PEDS1, PEDS1-UBE2V1, PEF1, PEG10, PEG3, PELATON, PELI1, PELI2, PELI3, PELO, PELO-AS1, PELP1, PELP1-DT,
PEMT, PEPD, PER1, PER2, PER3, PERM1, PERP, PES1, PET100, PET117, PEX1, PEX10, PEX11A, PEX11B, PEX11G, PEX12, PEX13, PEX14, PEX16, PEX19, PEX2, PEX26, PEX3, PEX39, PEX5,
PEX5L, PEX6, PEX7, PFAS, PFDN1, PFDN2, PFDN4, PFDN5, PFDN6, PFKFB2, PFKFB3, PFKFB3-AS1, PFKFB4, PFKL, PFKM, PFKP, PFKP-DT, PFN1, PFN2, PFN4, PFPLP, PGAM1, PGAM1P11, PGAM5, PGAP1,
PGAP2, PGAP3, PGAP4, PGAP6, PGBD1, PGBD2, PGBD4, PGBD5, PGC, PGCKA1, PGD, PGF, PGGHG, PGGT1B, PGK1, PGLS, PGLS-DT, PGLYRP4, PGM1, PGM2, PGM2L1, PGM3, PGM5, PGM5-AS1, PGM5P2,
PGM5P3-AS1, PGP, PGPEP1, PGPEP1L, PGR, PGRMC1, PGRMC2, PGS1, PHACTR1, PHACTR2, PHACTR2P1, PHACTR3, PHACTR4, PHAF1, PHAX, PHB1, PHB2, PHC1, PHC2, PHC3, PHETA1, PHEX-AS1, PHF1, PHF10, PHF11,
PHF12, PHF13, PHF14, PHF19, PHF2, PHF20, PHF20L1, PHF21A, PHF21B, PHF23, PHF24, PHF3, PHF5A, PHF6, PHF7, PHF8, PHGDH, PHIP, PHKA1, PHKA2, PHKB, PHKG1, PHKG2, PHLDA1, PHLDA1-AS1,
PHLDA2, PHLDA3, PHLDB1, PHLDB2, PHLPP1, PHLPP2, PHOSPHO1, PHOSPHO2, PHPT1, PHRF1, PHTF1, PHTF2, PHYH, PHYHD1, PHYHIP, PHYHIPL, PHYKPL, PI16, PI4K2A, PI4K2B, PI4KA, PI4KAP2, PI4KB, PIAS1, PIAS2,
PIAS3, PIAS4, PIBF1, PICALM, PICART1, PICK1, PICSAR, PIDD1, PIERCE1, PIERCE2, PIEZO1, PIEZO2, PIF1, PIGA, PIGB, PIGBOS1, PIGC, PIGF, PIGG, PIGH, PIGK, PIGL, PIGM, PIGN, PIGO,
PIGO-AS1, PIGP, PIGQ, PIGS, PIGT, PIGU, PIGV, PIGW, PIGX, PIGZ, PIH1D1, PIH1D2, PIK3AP1, PIK3C2A, PIK3C2B, PIK3C2G, PIK3C3, PIK3CA, PIK3CA-DT, PIK3CB, PIK3CD, PIK3CD-AS2, PIK3CG, PIK3IP1, PIK3R1,
PIK3R2, PIK3R3, PIK3R4, PIK3R5, PIK3R5-DT, PIKFYVE, PILRA, PIM1, PIM2, PIM3, PIMREG, PIN1, PIN1-DT, PIN4, PINK1, PINLYP, PINX1, PIP4K2A, PIP4K2B, PIP4K2C, PIP4P1, PIP4P2, PIP5K1A, PIP5K1B, PIP5K1C,
PIP5KL1, PIPOX, PIPSL, PIR, PIRAT1, PISD, PITHD1, PITPNA, PITPNA-AS1, PITPNB, PITPNC1, PITPNM1, PITPNM2, PITPNM3, PITRM1, PITX1, PITX1-AS1, PITX2, PITX3, PIWIL2, PIWIL4, PJA1, PJA2, PJVK, PKD1,
PKD1L2, PKD1P3, PKD1P6, PKD2, PKD2L2, PKDCC, PKIA, PKIA-AS1, PKIB, PKIG, PKLR, PKM, PKMYT1, PKN1, PKN2, PKN2-AS1, PKN3, PKNOX1, PKNOX2, PKNOX2-DT, PKP1, PKP2, PKP3, PKP4, PKP4-AS1,
PLA1A, PLA2G12A, PLA2G15, PLA2G2C, PLA2G4B, PLA2G4C, PLA2G4D, PLA2G4E-AS1, PLA2G6, PLAA, PLAAT1, PLAAT2, PLAAT3, PLAAT4, PLAAT5, PLAC1, PLAC8, PLAC9, PLAG1, PLAGL1, PLAGL2, PLAT, PLAU, PLAUR, PLB1,
PLBD1, PLBD1-AS1, PLBD2, PLCB2, PLCB3, PLCB4, PLCD1, PLCD3, PLCD4, PLCE1, PLCG1, PLCG1-AS1, PLCH1, PLCL1, PLCL2, PLCXD1, PLCXD2, PLD1, PLD2, PLD3, PLD4, PLD5, PLD6, PLEC, PLEK2,
PLEKHA1, PLEKHA2, PLEKHA3, PLEKHA4, PLEKHA5, PLEKHA6, PLEKHA7, PLEKHA8, PLEKHA8P1, PLEKHB1, PLEKHB2, PLEKHD1, PLEKHF1, PLEKHF2, PLEKHG1, PLEKHG2, PLEKHG3, PLEKHG4, PLEKHG4B, PLEKHG5, PLEKHG6, PLEKHH1, PLEKHH2, PLEKHH3, PLEKHJ1,
PLEKHM1, PLEKHM1P1, PLEKHM2, PLEKHM3, PLEKHO1, PLEKHO2, PLEKHS1, PLG, PLGRKT, PLIN2, PLIN3, PLIN5, PLK1, PLK2, PLK3, PLK4, PLK5, PLLP, PLOD1, PLOD2, PLOD3, PLP2, PLPBP, PLPP1, PLPP2,
PLPP3, PLPP4, PLPP5, PLPP6, PLPPR1, PLPPR2, PLPPR5, PLRG1, PLS1, PLSCR1, PLSCR2, PLSCR3, PLSCR4, PLTP, PLXDC1, PLXDC2, PLXNA2, PLXNA3, PLXNA4, PLXNA4-AS2, PLXNB1, PLXNB2, PLXNB3, PLXNC1, PLXND1,
PM20D1, PM20D2, PMAIP1, PMEL, PMEPA1, PMF1, PMF1-BGLAP, PMFBP1, PML, PMM1, PMP22, PMPCA, PMPCB, PMS1, PMS2, PMS2CL, PMS2P2, PMS2P3, PMS2P4, PMVK, PNCK, PNISR, PNKD, PNKP, PNLIPRP1,
PNMA1, PNMA8A, PNMA8C, PNMT, PNN, PNN-AS1, PNO1, PNOC, PNP, PNPLA1, PNPLA2, PNPLA3, PNPLA4, PNPLA6, PNPLA7, PNPLA8, PNPO, PNPT1, PNRC1, PNRC1-DT, PNRC2, POC1A, POC1B-GALNT4, POC5, PODN,
PODNL1, PODXL, PODXL2, POFUT1, POFUT2, POFUT3, POFUT4, POGK, POGLUT1, POGLUT2, POGLUT3, POGZ, POLA1, POLA2, POLB, POLD1, POLD2, POLD3, POLD4, POLDIP2, POLDIP3, POLE, POLE2, POLE3, POLE4,
POLG, POLG-DT, POLG2, POLH, POLI, POLK, POLL, POLM, POLN, POLQ, POLR1A, POLR1B, POLR1C, POLR1E, POLR1F, POLR1G, POLR1H, POLR1HASP, POLR2B, POLR2C, POLR2D, POLR2E, POLR2F, POLR2F-AS1, POLR2G,
POLR2H, POLR2I, POLR2J, POLR2J3-UPK3BL2, POLR2J4, POLR2K, POLR2L, POLR2M, POLR3A, POLR3B, POLR3C, POLR3D, POLR3E, POLR3F, POLR3G, POLR3GL, POLR3H, POLR3K, POLRMT, POM121, POM121C, POM121L2, POMGNT1, POMGNT2, POMK,
POMP, POMT1, POMT2, POMZP3, PON1, PON2, POP1, POP4, POP5, POP7, POPDC1, POPDC1-AS1, POPDC2, POPDC3, POR, PORCN, PORCN-DT, POT1, POTEF, POTEH, POU2F1, POU2F2, POU2F3, POU3F1, POU3F2,
POU3F3, POU4F1, POU4F2, POU5F1, POU6F1, POU6F2, PPA1, PPA2, PPAN, PPAN-P2RY11, PPARA, PPARD, PPARG, PPARGC1A, PPARGC1B, PPAT, PPATP1, PPBPP1, PPCDC, PPCS, PPDPF, PPDPFL, PPEF1, PPEF2, PPFIA1,
PPFIA2, PPFIA3, PPFIA4, PPFIBP1, PPFIBP2, PPHLN1, PPIA, PPIAP30, PPIAP68, PPIB, PPIC, PPID, PPIE, PPIF, PPIG, PPIH, PPIL1, PPIL2, PPIL3, PPIL4, PPIL6, PPIP5K2, PPL, PPM1A, PPM1B,
PPM1D, PPM1E, PPM1F, PPM1G, PPM1H, PPM1J, PPM1K, PPM1K-DT, PPM1L, PPM1M, PPM1N, PPME1, PPOX, PPP1CA, PPP1CB, PPP1CC, PPP1R10, PPP1R11, PPP1R12A, PPP1R12A-AS1, PPP1R12B, PPP1R12C, PPP1R13B, PPP1R13B-DT, PPP1R13L,
PPP1R14A, PPP1R14B, PPP1R14B-AS1, PPP1R14C, PPP1R14D, PPP1R15A, PPP1R15B, PPP1R16A, PPP1R16B, PPP1R18, PPP1R1B, PPP1R1C, PPP1R2, PPP1R21, PPP1R26, PPP1R26-AS1, PPP1R27, PPP1R35, PPP1R35-AS1, PPP1R36, PPP1R37, PPP1R3B, PPP1R3B-AS1, PPP1R3C, PPP1R3D
